GO term: NAD+-histone H3S10 serine ADP-ribosyltransferase activity
Species: Mus musculus
Database: Gene Ontology annotations
Description: Catalysis of the transfer of ADP-ribose groups to the serine-10 or an equivalent residue of the N-terminal tail of histone H3.
Identifier: GO:0140817
Synonyms: NAD+-histone H3-S10 serine ADP-ribosyltransferase activity; NAD+-histone-serine ADP-ribosyltransferase activity (H3-S10 specific)
Parent terms: is a NAD+-protein-serine ADP-ribosyltransferase activity
Aspect: molecular function
Evidence codes: ISO sequence orthology

Genes annotated directly (1):
- Parp1 (poly (ADP-ribose) polymerase family, member 1): enables, ISO
